# flavin adenine dinucleotide binding (GO:0050660)

Organism: Danio rerio
Source: FishEnrichr library GO Molecular Function 2018
Set type: genes annotated to a Gene Ontology molecular function

Genes (34):
- acadl (acyl-CoA dehydrogenase long chain)
- acox1 (acyl-CoA oxidase 1, palmitoyl)
- acox3 (acyl-CoA oxidase 3, pristanoyl)
- acoxl (acyl-CoA oxidase like)
- aifm2 (AIF family member 2, ferroptosis suppressor)
- aox5 (aldehyde oxidase 5)
- aox6 (aldehyde oxidase 6)
- cry-dash (cryptochrome DASH)
- cyb5r1 (cytochrome b5 reductase 1)
- cyb5r2 (cytochrome b5 reductase 2)
- cyb5r3 (cytochrome b5 reductase 3)
- cyb5r4 (cytochrome b5 reductase 4)
- d2hgdh (D-2-hydroxyglutarate dehydrogenase)
- foxred2 (FAD dependent oxidoreductase domain containing 2)
- gfer (growth factor, augmenter of liver regeneration (ERV1 homolog, S. cerevisiae))
- gsr (glutathione-disulfide reductase)
- kdm1a (lysine demethylase 1a)
- kmo (kynurenine 3-monooxygenase)
- mical1 (microtubule associated monooxygenase, calponin and LIM domain containing 1)
- mical3a (microtubule associated monooxygenase, calponin and LIM domain containing 3a)
- mical3b (microtubule associated monooxygenase, calponin and LIM domain containing 3b)
- mthfr (methylenetetrahydrofolate reductase (NAD(P)H))
- mto1 (mitochondrial tRNA translation optimization 1)
- mtrr (5-methyltetrahydrofolate-homocysteine methyltransferase reductase)
- ndor1 (NADPH dependent diflavin oxidoreductase 1)
- nos1 (nitric oxide synthase 1 (neuronal))
- nos2a (nitric oxide synthase 2a, inducible)
- nos2b (nitric oxide synthase 2b, inducible)
- pora (P450 (cytochrome) oxidoreductase a)
- porb (P450 (cytochrome) oxidoreductase b)
- prodh2 (proline dehydrogenase 2)
- prodha (proline dehydrogenase (oxidase) 1a)
- sqor (sulfide quinone oxidoreductase)
- xdh (xanthine dehydrogenase)
